Phenotype: decreased calcium ion transport from cytosol to endoplasmic reticulum
Species: Schizosaccharomyces pombe
Database: PomBase single-locus phenotype annotations
Description: A transport phenotype observed in the vegetative growth phase of the life cycle in which the movement of calcium ions from the cytosol to the endoplasmic reticulum is decreased.
Identifier: FYPO:0006707
Synonyms: decreased calcium ion transport from cytosol to endoplasmic reticulum during vegetative growth; decreased calcium ion transport from cytosol to ER during vegetative growth; decreased calcium transport from cytosol to endoplasmic reticulum; reduced calcium ion transport from cytosol to endoplasmic reticulum during vegetative growth
Parent terms: is a transport phenotype during vegetative growth; is a abnormal transport

Genes whose perturbation gives this phenotype (1):
- cta4 (P-type calcium transport ATPase Cta4): cta4delta (deletion, Enzyme assay data) PMID:22132152
